# gnrhr

Organism: Homo sapiens
Source: Harmonizome dataset GeneRIF Biological Term Annotations
Set type: biological term
Association: gene-biological term associations from literature-supported statements describing functions of genes
Measurement: association by literature curation

gonadotropin-releasing hormone receptor. This gene encodes the receptor for type 1 gonadotropin-releasing hormone. This receptor is a member of the seven-transmembrane, G-protein coupled receptor (GPCR) family. It is expressed on the surface of pituitary gonadotrope cells as well as lymphocytes, breast, ovary, and prostate. Following binding of gonadotropin-releasing hormone, the receptor associates with G-proteins that activate a phosphatidylinositol-calcium second messenger system. Activation of the receptor ultimately causes the release of gonadotropic luteinizing hormone (LH) and follicle stimulating hormone (FSH). Defects in this gene are a cause of hypogonadotropic hypogonadism (HH). Alternative splicing results in multiple transcript variants encoding different isoforms. More than 18 transcription initiation sites in the 5' region and multiple polyA signals in the 3' region have been identified for this gene. [provided by RefSeq, Jul 2008] (NCBI Entrez Gene Database, 2798)

Genes (17):
- ACTA1 (actin alpha 1, skeletal muscle)
- ANOS1 (anosmin 1)
- CANX (calnexin)
- CGA (glycoprotein hormones, alpha polypeptide)
- CHD7 (chromodomain helicase DNA binding protein 7)
- FGFR1 (fibroblast growth factor receptor 1)
- GHRHR (growth hormone releasing hormone receptor)
- GNRH1 (gonadotropin releasing hormone 1)
- GNRHR (gonadotropin releasing hormone receptor)
- KISS1R (KISS1 receptor)
- LHCGR (luteinizing hormone/choriogonadotropin receptor)
- LHX3 (LIM homeobox 3)
- NSMF (NMDA receptor synaptonuclear signaling and neuronal migration factor)
- PGR (progesterone receptor)
- RHOA (ras homolog family member A)
- SERPINE1 (serpin family E member 1)
- TACR3 (tachykinin receptor 3)
